Organism: Homo sapiens
Source: Harmonizome dataset Reactome Pathways 2024
Set type: pathway
Association: protein-pathway associations from curated pathways
Measurement: association by literature curation

Genes (92):
ATM ATR ATRIP AURKA AURKB BARD1 BLM BRCA1 BRIP1 CCNA1 CCNA2 CDK2 CDK5 CDK5R1 CHEK1 CHEK2 CSNK2A1 CSNK2A2 CSNK2B DNA2 DYRK2 EXO1 HIPK1 HIPK2 HUS1
KAT5 MAPK11 MAPK14 MAPKAPK5 MDM2 MDM4 MRE11 NBN NOC2L NUAK1 PIN1 PLK3 PRKAA1 PRKAA2 PRKAB1 PRKAB2 PRKAG1 PRKAG2 PRKAG3 RAD1 RAD17 RAD50 RAD9A RAD9B RBBP8
RFC2 RFC3 RFC4 RFC5 RHNO1 RMI1 RMI2 RPA1 RPA2 RPA3 RPS27A SSRP1 STK11 SUPT16H TAF1 TAF10 TAF11 TAF12 TAF13 TAF15 TAF1L TAF2 TAF3 TAF4 TAF4B
TAF5 TAF6 TAF7 TAF7L TAF9 TAF9B TBP TOP3A TOPBP1 TP53 TP53INP1 TP53RK TPX2 UBA52 UBB UBC WRN

Gene list: Regulation of TP53 Activity through Phosphorylation
Link: https://reactome.org/PathwayBrowser/#/R-HSA-6804756
